Structure: periosteum
Species: Mus musculus
Database: Alliance of Genome Resources curated wild-type expression
Identifier: EMAPA:35681
Parent terms: part of bone
Aspect: anatomical structure

Genes expressed here (68):
- Adamts10 (ADAM metallopeptidase with thrombospondin type 1 motif 10): (TS23, RNA in situ) PMID:15355968
- Ank (progressive ankylosis): (TS28, RNA in situ) PMID:12056852
- Ano6 (anoctamin 6): (TS24, RNA in situ) PMID:22936354; (TS22, RNA in situ) PMID:22936354; 1 more
- Bmp5 (bone morphogenetic protein 5): (TS24, RNA in situ) PMID:17066377; (TS28, RNA in situ) PMID:17066377; 1 more
- Bmp6 (bone morphogenetic protein 6): (TS28, RNA in situ) PMID:17066377; (TS27, RNA in situ) PMID:17066377
- Bmpr1a (bone morphogenetic protein receptor, type 1A): (TS26, immunohistochemistry) PMID:8592941
- Bmpr1b (bone morphogenetic protein receptor, type 1B): (TS26, immunohistochemistry) PMID:8592941
- Cbs (cystathionine beta-synthase): (TS28, RNA in situ) PMID:12588964
- Ccn2 (cellular communication network factor 2): (TS24, RNA in situ) PMID:12712324; (TS26, RNA in situ) PMID:12712324; 2 more
- Chd9 (chromodomain helicase DNA binding protein 9): (TS28, RT-PCR) PMID:16419031
- Chrd (chordin): (TS23, RNA in situ) PMID:10767089
- Col11a1 (collagen, type XI, alpha 1): (TS23, RNA in situ) PMID:9560475
- Col11a2 (collagen, type XI, alpha 2): (TS23, RNA in situ) PMID:9560475
- Col1a1 (collagen, type I, alpha 1): (TS28, RNA in situ) PMID:19378260; (TS26, RNA in situ) PMID:11685542; 1 more
- Col1a2 (collagen, type I, alpha 2): (TS26, immunohistochemistry) PMID:9880238; (TS25, RNA in situ) PMID:8785585
- Col6a1 (collagen, type VI, alpha 1): (TS27, immunohistochemistry) PMID:8853993
- Comp (cartilage oligomeric matrix protein): (TS26, immunohistochemistry) PMID:11052496
- Creb3l1 (cAMP responsive element binding protein 3-like 1): (TS24, RNA in situ) PMID:11685542; (TS26, RNA in situ) PMID:11685542
- Eif3i (eukaryotic translation initiation factor 3, subunit I): (TS27, immunohistochemistry) PMID:22260994; (TS28, immunohistochemistry) PMID:22260994
- Ephb1 (Eph receptor B1): (TS28, knock-in reporter) PMID:23129351
- Fgfr1 (fibroblast growth factor receptor 1): (TS24, RNA in situ) PMID:19815519; (TS24, RNA in situ) PMID:22328578
- Fgfr2 (fibroblast growth factor receptor 2): (TS28, RNA in situ) PMID:12756187; (TS24, RNA in situ) PMID:12756187; 1 more
- Fkbp10 (FK506 binding protein 10): (TS28, knock-in reporter) PMID:24777781
- Hoxa11 (homeobox A11): (TS28, knock-in reporter) PMID:31320650; (TS22, knock-in reporter) PMID:31320650; 1 more
- Hpse (heparanase): (TS26, immunohistochemistry) PMID:18589009; (TS26, RNA in situ) PMID:18589009
- Hspa5 (heat shock protein family A (Hsp70) member 5): (TS28, immunohistochemistry) PMID:22527697
- Hspg2 (perlecan (heparan sulfate proteoglycan 2)): (TS23, immunohistochemistry) PMID:10579729
- Htra1 (HtrA serine peptidase 1): (TS23, immunohistochemistry) PMID:14973287; (TS22, RNA in situ) PMID:14973287
- Ibsp (integrin binding sialoprotein): (TS22, RNA in situ) PMID:22936354
- Igf2r (insulin-like growth factor 2 receptor): (TS25, RNA in situ) PMID:1319896
- Lepr (leptin receptor): (TS24, RNA in situ) PMID:10711499
- M6pr (mannose-6-phosphate receptor, cation dependent): (TS25, RNA in situ) PMID:1319896
- Matn4 (matrilin 4): (TS27, immunohistochemistry) PMID:11279097
- Mmp14 (matrix metallopeptidase 14 (membrane-inserted)): (TS24, RNA in situ) PMID:30822518; (TS26, RNA in situ) PMID:30822518; 2 more
- Mmp2 (matrix metallopeptidase 2): (TS23, RNA in situ) PMID:30822518; (TS22, RNA in situ) PMID:30822518; 2 more
- Mmp9 (matrix metallopeptidase 9): (TS23, RNA in situ) PMID:9421432; (TS24, RNA in situ) PMID:9421432
- Nbas (neuroblastoma amplified sequence): (TS24, immunohistochemistry) PMID:29929043
- Notch1 (notch 1): (TS24, immunohistochemistry) PMID:14586790
- Opa3 (optic atrophy 3): (TS28, immunohistochemistry) PMID:27106103
- Piezo1 (piezo-type mechanosensitive ion channel component 1): (TS28, immunohistochemistry) PMID:38619396
- Piezo2 (piezo-type mechanosensitive ion channel component 2): (TS28, immunohistochemistry) PMID:38619396
- Postn (periostin, osteoblast specific factor): (TS25, immunohistochemistry) PMID:15386274; (TS22, RNA in situ) PMID:15907457; 1 more
- Pthlh (parathyroid hormone-like peptide): (TS28, knock-in reporter) PMID:16355280
- Rspry1 (ring finger and SPRY domain containing 1): (TS26, immunohistochemistry) PMID:26365341
- Runx1 (runt related transcription factor 1): (TS28, knock-in reporter) PMID:12811823
- S100b (S100 protein, beta polypeptide, neural): (TS28, immunohistochemistry) PMID:22103411
- Serpinh1 (serine (or cysteine) peptidase inhibitor, clade H, member 1): (TS26, immunohistochemistry) PMID:9880238
- Smad1 (SMAD family member 1): (TS23, immunohistochemistry) PMID:22547067
- Smad5 (SMAD family member 5): (TS23, immunohistochemistry) PMID:22547067
- Smad9 (SMAD family member 9): (TS23, immunohistochemistry) PMID:22547067
- Sost (sclerostin): (TS28, immunohistochemistry) PMID:23994639
- Sostdc1 (sclerostin domain containing 1): (TS27, knock-in reporter) PMID:23994639; (TS28, knock-in reporter) PMID:23994639
- Sp7 (Sp7 transcription factor 7): (TS24, RNA in situ) PMID:22936354; (TS24, immunohistochemistry) PMID:17579353; 4 more
- Spp1 (secreted phosphoprotein 1): (TS22, RNA in situ) PMID:11685542
- Spry2 (sprouty RTK signaling antagonist 2): (TS26, immunohistochemistry) PMID:31480885
- Synb (syncytin b): (TS24, RNA in situ) PMID:31360740
- Tgfbi (transforming growth factor, beta induced): (TS22, RNA in situ) PMID:15907457
- Thbd (thrombomodulin): (TS25, immunohistochemistry) PMID:28306049; (TS24, immunohistochemistry) PMID:28306049; 2 more
- Thbs1 (thrombospondin 1): (TS26, RNA in situ) PMID:9373030
- Thbs2 (thrombospondin 2): (TS26, RNA in situ) PMID:9373030; (TS26, immunohistochemistry) PMID:9705966
- Timp1 (tissue inhibitor of metalloproteinase 1): (TS22, RNA in situ) PMID:30822518; (TS24, RNA in situ) PMID:30822518; 2 more
- Timp2 (tissue inhibitor of metalloproteinase 2): (TS24, RNA in situ) PMID:30822518; (TS23, RNA in situ) PMID:30822518; 2 more
- Timp3 (tissue inhibitor of metalloproteinase 3): (TS24, RNA in situ) PMID:30822518
- Tmem53 (transmembrane protein 53): (TS26, RNA in situ) PMID:33824347
- Tnn (tenascin N): (TS28, RNA in situ) PMID:19489959
- Xbp1 (X-box binding protein 1): (TS26, RNA in situ) PMID:11685542
- Zfp354c (zinc finger protein 354C): (TS24, immunohistochemistry) PMID:12070276
- Zfp521 (zinc finger protein 521): (TS28, immunohistochemistry) PMID:19095088; (TS23, RNA in situ) PMID:19095088
